Organism: Mus musculus
Source: miRecords validated targets

Validated targets (13):
- Bak1 (BCL2-antagonist/killer 1): PMID 21935352
- Bbc3 (BCL2 binding component 3): PMID 20886540
- Igf2 (insulin-like growth factor 2): PMID 21200031
- Itch (itchy, E3 ubiquitin protein ligase): PMID 21935352
- Ppp1ca (protein phosphatase 1 catalytic subunit alpha): PMID 21935352
- Ppp2ca (protein phosphatase 2 (formerly 2A), catalytic subunit, alpha isoform): PMID 21935352
- Prkra (protein kinase, interferon inducible double stranded RNA dependent activator): PMID 21935352
- Sel1l (sel-1 suppressor of lin-12-like (C. elegans)): PMID 21935352
- Stat3 (signal transducer and activator of transcription 3): PMID 21368288
- Suv39h1 (suppressor of variegation 3-9 1): PMID 20699419
- Tdg (thymine DNA glycosylase): PMID 21935352
- Trp53 (transformation related protein 53): PMID 20886540
- Trp53inp1 (transformation related protein 53 inducible nuclear protein 1): PMID 21738213; PMID 21935352

microRNA: mmu-mir-125b
